Organism: Homo sapiens
Source: MSigDB 2026.2.Hs, GO cellular component

Members (432):
AAAS, ABRAXAS2, ACOT13, AFG2A, AFG2B, AGBL5, AKT1, ALMS1, ALPK1, ANAPC5, ANAPC7, ANKFN1, ANKRD53, ANXA11, ARHGEF2, ARHGEF7, ARL2BP, ARL3, ARL8A, ARL8B, ASPM, ATAT1, ATM, AUNIP, AURKA,
AURKB, AURKC, BBLN, BCCIP, BCL2L10, BEX4, BIRC5, BIRC6, BOD1, BORA, BRCC3, BUB1B, CALM1, CALM2, CALM3, CAMSAP1, CAPG, CAPN6, CBX1, CBX3, CCAR2, CCDC117, CCDC57, CCDC66, CCDC69,
CCNB1, CCSAP, CDC14A, CDC14B, CDC14C, CDC16, CDC20, CDC25B, CDC27, CDC42, CDC6, CDC7, CDCA8, CDK1, CDK5RAP2, CENPE, CENPF, CENPV, CEP104, CEP128, CEP162, CEP170, CEP19, CEP250, CEP295,
CEP350, CEP44, CEP57, CEP57L1, CEP63, CEP85, CEP89, CEP95, CETN1, CFAP100, CFAP53, CHAMP1, CHMP1A, CHMP1B, CHMP2A, CHMP2B, CHMP3, CHMP4A, CHMP4B, CHMP4BP1, CHMP4C, CHMP5, CHMP6, CHMP7, CIAO1,
CIAO2B, CKAP2, CKAP2L, CKAP5, CLASP1, CLASP2, CLTA, CLTB, CLTC, CLTCL1, CNTRL, CRMP1, CSAG1, CSNK1A1, CSNK1D, CSPP1, CTDP1, CTNNB1, CTTN, CUL3, CYLD, DAPK3, DCDC1, DCDC2, DCTN1,
DCTN3, DCTN4, DCUN1D5, DDX11, DIAPH1, DIAPH3, DIDO1, DLGAP5, DNAAF1, DPYSL2, DR1, DSN1, DYNC1I1, DYNC1LI1, DYNC2I1, DYNLL1, DYNLT1, DYNLT2B, DYNLT3, E4F1, ECT2, EFHC1, EMD, EML1, EML2,
EML3, EML4, EML6, ENKD1, EPB41, ERCC2, ESPL1, EVI5, FAM110A, FAM110C, FAM161A, FBF1, FBXO5, FIRRM, FLCN, FMN2, FRY, GEM, GIT1, GNAI1, GOLGA2, GPSM2, GSK3B, HASPIN, HAUS1,
HAUS2, HAUS3, HAUS4, HAUS5, HAUS6, HAUS7, HAUS8, HDAC3, HECW2, HEPACAM2, HMMR, HNRNPU, HSF1, HSPA2, HSPB1, IK, IKBKG, INCENP, INO80, INPPL1, INVS, IRAG2, JTB, KANSL1, KANSL3,
KASH5, KAT14, KAT2A, KAT2B, KAT5, KATNA1, KATNAL1, KATNAL2, KATNB1, KATNBL1, KBTBD8, KIF11, KIF14, KIF15, KIF16B, KIF18A, KIF18B, KIF20A, KIF20B, KIF22, KIF23, KIF2A, KIF2B, KIF2C, KIF3A,
KIF3B, KIF4A, KIFAP3, KIFC1, KLHL21, KLHL22, KLHL4, KLHL42, KNSTRN, KNTC1, KPNA7, LATS1, LATS2, LEMD2, LIMK2, LSM14A, LUZP1, MAD1L1, MAD2L1, MAD2L1BP, MAD2L2, MAEA, MAK, MAP10, MAP1S,
MAP2K5, MAP4, MAP7D1, MAP7D3, MAP9, MAPK1, MAPK15, MAPKBP1, MAPRE1, MAPRE2, MAPRE3, MBIP, MCRS1, MICAL3, MID1, MIS12, MISP, MMS19, MTCL1, MTUS1, MYH10, MYH9, MZT1, MZT2A, MZT2B,
NCOR1, NDE1, NDEL1, NEDD1, NEDD9, NEIL2, NEK2, NEK6, NEK7, NIN, NME7, NPM1, NR3C1, NSL1, NSMCE1, NSUN2, NUBP2, NUDC, NUDCD2, NUMA1, NUP62, NUP85, NUSAP1, ODF2, OR2A4,
PAFAH1B1, PARP4, PIN4, PINX1, PKD2, PKHD1, PKP4, PLEKHG6, PLK1, PLK2, PLK3, PLK5, PMF1, POC1A, POC1B, POLB, PPP2CA, PPP2CB, PRC1, PRPF19, PSRC1, PTP4A1, RAB11A, RAB11FIP4, RAB24,
RACGAP1, RAD21, RAE1, RALBP1, RANGAP1, RASSF1, RASSF10, RB1, RCC2, RGS14, RIF1, RMDN1, RMDN2, RMDN3, RPS3, RPS6KA2, RSPH1, RTRAF, SAC3D1, SACK1D, SBDS, SEPTIN1, SEPTIN12, SEPTIN2, SEPTIN6,
SEPTIN7, SGF29, SGO1, SHCBP1, SHCBP1L, SIRT2, SKA1, SKA2, SKA3, SLC25A5, SMC1A, SMC3, SMC6, SNCG, SPAG5, SPAG8, SPAST, SPDL1, SPECC1L, SPICE1, SPIN1, SPOUT1, STAG1, STAG2, STX1B,
TACC1, TACC3, TADA2A, TADA3, TBCCD1, TBCK, TBL1X, TBL1XR1, TERF1, TMEM201, TNKS, TOPBP1, TOPORS, TPPP, TPR, TPT1, TPX2, TRAPPC14, TRIM75, TTC23L, TTC28, TTK, TTL, TTLL12, TTLL13,
TUBB, TUBB1, TUBB2A, TUBB2B, TUBB3, TUBB4A, TUBB8, TUBG1, TUBG2, TUBGCP2, TUBGCP3, TUBGCP4, TUBGCP5, TUBGCP6, UBXN2B, UHRF1, UMOD, UNC119, USP44, UXT, VPS4A, VPS4B, WDR5, WDR62, WDR73,
WNK1, YEATS2, YPEL5, ZNF207, ZW10, ZWILCH, ZZZ3

Set: GOCC_SPINDLE
spindle
Exact source: GO:0005819
